lysosomal acid lipase deficiency
Homo sapiens, DISEASES (Jensen lab), knowledge channel; confidence from 1 to 5

A lipid storage disease characterized by dyslipidemia and accumulation of cholesteryl esters and triglycerides within various organs that has material basis in homozygous or compound heterozygous mutation in the LIPA gene on chromosome 10q23.31.

Identifier: DOID:0080217
Synonyms: acid cholesteryl ester hydrolase deficiency, type 2; acid lipase disease; CESD; cholesterol ester hydrolase deficiency; LAL-D; LAL deficiency
Parent terms: is a autosomal recessive disease; is a lipid storage disease

Genes annotated directly (1):
- LIPA (lipase A, lysosomal acid type): confidence 5, MedlinePlus
